Organism: Homo sapiens
Source: Probes & Drugs

Targets (16):
- GABRA1 (gamma-aminobutyric acid type A receptor subunit alpha1): biochemical pActivity 6.92
- GABRA2 (gamma-aminobutyric acid type A receptor subunit alpha2): biochemical pActivity 6.92
- GABRA3 (gamma-aminobutyric acid type A receptor subunit alpha3): biochemical pActivity 6.92
- GABRA4 (gamma-aminobutyric acid type A receptor subunit alpha4): biochemical pActivity 6.92
- GABRA5 (gamma-aminobutyric acid type A receptor subunit alpha5): biochemical pActivity 6.92
- GABRA6 (gamma-aminobutyric acid type A receptor subunit alpha6): biochemical pActivity 6.92
- GABRB1 (gamma-aminobutyric acid type A receptor subunit beta1): biochemical pActivity 6.92
- GABRB2 (gamma-aminobutyric acid type A receptor subunit beta2): biochemical pActivity 6.92
- GABRB3 (gamma-aminobutyric acid type A receptor subunit beta3): biochemical pActivity 6.92
- GABRD (gamma-aminobutyric acid type A receptor subunit delta): biochemical pActivity 6.92
- GABRE (gamma-aminobutyric acid type A receptor subunit epsilon): biochemical pActivity 6.92
- GABRG1 (gamma-aminobutyric acid type A receptor subunit gamma1): biochemical pActivity 6.92
- GABRG2 (gamma-aminobutyric acid type A receptor subunit gamma2): biochemical pActivity 6.92
- GABRG3 (gamma-aminobutyric acid type A receptor subunit gamma3): biochemical pActivity 6.92
- GABRP (gamma-aminobutyric acid type A receptor subunit pi): biochemical pActivity 6.92
- GABRQ (gamma-aminobutyric acid type A receptor subunit theta): biochemical pActivity 6.92

Compound: tetrahydrodeoxycorticosterone
